squamous basal epithelia, prostate female
Homo sapiens, Human Reference Atlas ASCT+B tables

Located in: epithelium of female urethra
Organ: prostate female
References: DOI: 10.1002/path.5751

Gene markers (3):
KRT13, KRT6A, LYPD3
